GO term: response to oxidative stress
Species: Danio rerio
Database: Gene Ontology annotations
Description: Any process that results in a change in state or activity of a cell or an organism (in terms of movement, secretion, enzyme production, gene expression, etc.) as a result of oxidative stress, a state often resulting from exposure to high levels of reactive oxygen species, e.g. superoxide anions, hydrogen peroxide (H2O2), and hydroxyl radicals.
Identifier: GO:0006979
Parent terms: is a response to stress
Child terms with annotated genes: response to reactive oxygen species (18); cellular response to oxidative stress (33); response to photooxidative stress (1)
Aspect: biological process
Evidence codes: IBA biological aspect of ancestor; IEA electronic annotation; IMP mutant phenotype; ISS sequence or structural similarity

Genes annotated directly (4):
- banf1 (barrier to autointegration nuclear assembly factor 1): involved in, ISS
- naprt (nicotinate phosphoribosyltransferase): involved in, ISS
- nxnl1 (nucleoredoxin like 1): involved in, ISS
- park7 (parkinson protein 7): acts upstream of or within, IMP PMID:19243613 | involved in, IBA; IEA

Genes annotated directly: involved in, IEA (23):
- abl1 (ABL proto-oncogene 1, non-receptor tyrosine kinase)
- cat (catalase)
- duox (dual oxidase)
- epx (eosinophil peroxidase)
- gpx1a (glutathione peroxidase 1a)
- gpx1b (glutathione peroxidase 1b)
- gpx2 (glutathione peroxidase 2)
- gpx3 (glutathione peroxidase 3)
- gpx4a (glutathione peroxidase 4a)
- gpx4b (glutathione peroxidase 4b)
- gpx8 (glutathione peroxidase 8 (putative))
- gpx9 (glutathione peroxidase 9)
- mpx (myeloid-specific peroxidase)
- msrb1a (methionine sulfoxide reductase B1a)
- msrb1b (methionine sulfoxide reductase B1b)
- msrb2 (methionine sulfoxide reductase B2)
- msrb3 (methionine sulfoxide reductase B3)
- nqo1 (NAD(P)H dehydrogenase, quinone 1)
- ptgs1 (prostaglandin-endoperoxide synthase 1)
- pxdn (peroxidasin)
- tpo (thyroid peroxidase)
- txnrd2.2 (thioredoxin reductase 2, tandem duplicate 2)
- txnrd3 (thioredoxin reductase 3)

Genes annotated directly: involved in, IBA (8):
hmox1a, hmox2b, meak7, ncoa7a, oxr1a, oxr1b, prdx1, si:ch211-15d5.11

Further genes annotated to more specific terms (29):
- adprs (ADP-ribosylserine hydrolase)
- apoda.1 (apolipoprotein Da, duplicate 1)
- apoda.2 (apolipoprotein Da, duplicate 2)
- atf4a (activating transcription factor 4a)
- brf2 (BRF2 general transcription factor IIIB subunit)
- cry1a (cryptochrome circadian regulator 1a)
- cygb1 (cytoglobin 1)
- cygb2 (cytoglobin 2)
- fancc (FA complementation group C)
- keap1a (kelch like ECH associated protein 1a)
- keap1b (kelch like ECH associated protein 1b)
- lonp1 (lon peptidase 1, mitochondrial)
- mb (myoglobin)
- msraa (methionine sulfoxide reductase Aa)
- msrab (methionine sulfoxide reductase Ab)
- per1a (period circadian clock 1a)
- per2 (period circadian clock 2)
- pip4p1a (phosphatidylinositol-4,5-bisphosphate 4-phosphatase 1a)
- pip4p1b (phosphatidylinositol-4,5-bisphosphate 4-phosphatase 1b)
- pip4p2 (phosphatidylinositol-4,5-bisphosphate 4-phosphatase 2)
- pycr1a (pyrroline-5-carboxylate reductase 1a)
- pycr1b (pyrroline-5-carboxylate reductase 1b)
- rad52 (RAD52 homolog, DNA repair protein)
- reep1 (receptor accessory protein 1)
- rlig1 (RNA 5'-phosphate and 3'-OH ligase 1)
- romo1 (reactive oxygen species modulator 1)
- sirt2 (sirtuin 2 (silent mating type information regulation 2, homolog) 2 (S. cerevisiae))
- sod1 (superoxide dismutase 1, soluble)
- sod3b (superoxide dismutase 3, extracellular b)
